# Regulation of Dendrite Morphogenesis (GO:0048814)

Organism: Homo sapiens
Source: Enrichr library GO Biological Process 2026
Set type: genes annotated to a Gene Ontology biological process
Resource: http://www.geneontology.org/

Genes (32):
ADGRB3, CAPRIN1, CAPRIN2, CDKL3, CDKL5, CHRNA3, CHRNB2, CUL7, CUX1, CUX2, DPYSL5, EFHC2, FBXW8, GORASP1, GSK3B, HECW1, HECW2, KCTD12, KNDC1, LZTS1, NEDD4, NEDD4L, NSMF, OBSL1, RAP2A,
RAPGEF2, SARM1, SDC2, SEMA4D, SS18L1, TNIK, YWHAH
